# deubiquitinase activity

Organism: Nakaseomyces glabratus CBS 138
Source: Gene Ontology annotations
Aspect: molecular function
Evidence codes: IEA electronic annotation

An isopeptidase activity that cleaves ubiquitin from a target protein to which it is conjugated.

Genes annotated directly (1):
- CAGL0M13783g: enables, IEA

Further genes annotated to more specific terms (13):
CAGL0H03289g, CAGL0G09251g, UBP8, CAGL0I05522g, SUS1, CAGL0A04477g, CAGL0K10252g, CAGL0L09174g, SGF11, CAGL0H05335g, CAGL0G02563g, CAGL0I06765g, CAGL0L01639g

Identifier: GO:0101005
Synonyms: ubiquitinyl hydrolase activity
Parent terms: is a ubiquitin-like protein peptidase activity
Child terms with annotated genes: cysteine-type deubiquitinase activity (8); K63-linked deubiquitinase activity (1); metal-dependent deubiquitinase activity (2); histone deubiquitinase activity (3); K48-linked deubiquitinase activity (1)
